D-glucosamine catabolic process
Rattus norvegicus, Gene Ontology annotations

The chemical reactions and pathways resulting in the breakdown of glucosamine (2-amino-2-deoxyglucopyranose), an aminodeoxysugar that occurs in combined form in chitin.

Identifier: GO:0006043
Synonyms: chitosamine catabolic process; chitosamine catabolism; glucosamine breakdown; glucosamine catabolic process; glucosamine catabolism; glucosamine degradation
Parent terms: is a D-glucosamine metabolic process; is a glucosamine-containing compound catabolic process
Aspect: biological process
Evidence codes: IBA biological aspect of ancestor; ISO sequence orthology

Genes annotated directly (2):
- Gnpda1 (glucosamine-6-phosphate deaminase 1): involved in, ISO
- Gnpda2 (glucosamine-6-phosphate deaminase 2): involved in, IBA
